Organism: Gallus gallus
Source: Gene Ontology annotations
Aspect: molecular function
Evidence codes: IEA electronic annotation

Genes annotated directly (1):
- UBE2I (ubiquitin conjugating enzyme E2 I): enables, IEA

GO term: RING-like zinc finger domain binding
Binding to a RING-like zinc finger domain domain of a protein. The RING-like domain is a zinc finger domain that is related to the C3HC4 RING finger domain.
Identifier: GO:0071535
Parent terms: is a protein domain specific binding
